GO term: regulation of response to oxidative stress
Species: Sus scrofa
Database: Gene Ontology annotations
Description: Any process that modulates the frequency, rate or extent of response to oxidative stress.
Identifier: GO:1902882
Parent terms: is a regulation of response to stress
Regulates: regulates response to oxidative stress
Child terms with annotated genes: regulation of cellular response to oxidative stress (8); regulation of response to reactive oxygen species (6); negative regulation of response to oxidative stress (4); positive regulation of response to oxidative stress (1)
Aspect: biological process
Evidence codes: IEA electronic annotation

Genes annotated directly (1):
- STOX1 (storkhead box 1): involved in, IEA

Further genes annotated to more specific terms (16):
ABCD1, AIFM2, ALOX5, DHFR, GCH1, GGT7, KEAP1, MAPKAP1, NFE2L2, PINK1, RBX1, SELENON, SESN1, SESN2, SESN3, USP25
